Gene set: GOMF_POLY_PYRIMIDINE_TRACT_BINDING
Species: Mus musculus
Database: MSigDB 2026.2.Mm, GO molecular function
Description: poly-pyrimidine tract binding
Exact source: GO:0008187

Members (25):
- Msi2 (musashi RNA-binding protein 2)
- U2af2 (U2 small nuclear ribonucleoprotein auxiliary factor (U2AF) 2)
- Mcrs1 (microspherule protein 1)
- Khdrbs1 (KH domain containing, RNA binding, signal transduction associated 1)
- Dis3l2 (DIS3 like 3'-5' exoribonuclease 2)
- Dazap1 (DAZ associated protein 1)
- Msi1 (musashi RNA-binding protein 1)
- Rbms3 (RNA binding motif, single stranded interacting protein)
- Pabpc4 (poly(A) binding protein, cytoplasmic 4)
- Rbm11 (RNA binding motif protein 11)
- Patl1 (protein associated with topoisomerase II homolog 1 (yeast))
- Ssb (small RNA binding exonuclease protection factor La)
- Atxn1 (ataxin 1)
- Khdrbs2 (KH domain containing, RNA binding, signal transduction associated 2)
- Patl2 (protein associated with topoisomerase II homolog 2 (yeast))
- Cpeb2 (cytoplasmic polyadenylation element binding protein 2)
- Khdc1a (KH domain containing 1A)
- Rps7 (ribosomal protein S7)
- Pabpc1 (poly(A) binding protein, cytoplasmic 1)
- Pnpt1 (polyribonucleotide nucleotidyltransferase 1)
- Hnrnpc (heterogeneous nuclear ribonucleoprotein C)
- Fmr1 (fragile X messenger ribonucleoprotein 1)
- Ikzf1 (IKAROS family zinc finger 1)
- Hnrnpu (heterogeneous nuclear ribonucleoprotein U)
- Cirbp (cold inducible RNA binding protein)
